Organism: Homo sapiens
Source: Gene Ontology annotations
Aspect: cellular component
Evidence codes: IDA direct assay; IEA electronic annotation

Genes annotated directly (1):
- DNAH9 (dynein axonemal heavy chain 9): located in, IDA (part of 9+2 motile cilium; part of respiratory tract epithelial cell) PMID:26909801; IDA PMID:30471717; IEA

GO term: distal portion of axoneme
The portion of the axoneme that is close to the tip of the cilium.
Identifier: GO:0120135
Synonyms: distal part of axoneme
Parent terms: is a cellular anatomical structure; part of axoneme
